Organism: Danio rerio
Source: Alliance of Genome Resources disease annotations
Evidence codes: IEA electronic annotation

Associated genes (2):
- lmod2b (leiomodin 2 (cardiac) b): implicated via orthology, IEA based on LMOD2 (Hsa)
- lmod2a (leiomodin 2 (cardiac) a): implicated via orthology, IEA based on LMOD2 (Hsa)

Disease: dilated cardiomyopathy 2G
A dilated cardiomyopathy that is characterized by early-onset severe dilated cardiomyopathy that progresses rapidly to heart failure in the neonatal period without evidence of intervening hypertrophy and that has material basis in homozygous or compound heterozygous mutation in the LMOD2 gene on chromosome 7q31.
Identifier: DOID:0081163
Synonyms: CMD2G; LMOD2-RELATED CONDITION
Parent terms: is a autosomal recessive disease; is a dilated cardiomyopathy
